Organism: Homo sapiens
Source: KEA3, NetworKIN library
Content: substrates predicted by NetworKIN

Predicted substrates (46):
ABI1 ABLIM1 ARHGEF7 ARPC1B BDKRB2 BRAF BRCA1 CEBPB CSNK1D DNM1 DNM2 DOK1 EGFR EPHB1 FLT1 G3BP2 KIRREL1 MADD MAP2K2 MAP2K7 MAP3K1 MAP3K11 MAP3K7 MAVS NCK1
PKN2 PLCB1 POLR2A PPP1R13L PRDM2 PRKCD RAF1 RAPGEF4 RB1CC1 RBBP6 RIPK1 SEPTIN6 SEPTIN7 SLC2A4 SLC9A1 TBC1D4 TNFRSF1A TNIK TP53 TP53BP1 TRAF2

Kinase: MAP4K4 (mitogen-activated protein kinase kinase kinase kinase 4)
